IMD3 (Saccharomyces cerevisiae): relations recorded in curated interaction databases

IMD3 interacts with AAC1 (IntAct) [PMID 16429126]; AAR2 (IntAct) [PMID 16429126]; ARF2 (IntAct) [PMID 16429126]; CBP2 (IntAct) [PMID 16429126]; CBR1 (IntAct/BioGRID) [PMID 16554755]; CCR4 (IntAct) [PMID 16429126]; CDC27 (IntAct/BioGRID) [PMID 16429126]; CLP1 (IntAct) [PMID 16429126]; COX15 (IntAct) [PMID 16429126]; COX18 (IntAct) [PMID 16554755]; CTR9 (IntAct) [PMID 16429126]; DPH1 (IntAct) [PMID 16429126]; DSN1 (BioGRID) [PMID 21107429]; ELA1 (IntAct/BioGRID) [PMID 11805837]; ESF1 (IntAct/BioGRID) [PMID 11805837]; FAR1 (IntAct) [PMID 16429126]; GAR1 (IntAct) [PMID 16429126]; GBP2 (IntAct/BioGRID) [PMID 11805837, 16429126]; GSH1 (IntAct) [PMID 16429126]; IMD1 (IntAct) [PMID 16554755]; IMD2 (IntAct/BioGRID) [PMID 14759368, 16429126, 16554755]; IMD4 (IntAct/BioGRID) [PMID 14759368, 16429126, 16554755, 18467557, 18719252, 22615397]; KRI1 (IntAct) [PMID 16429126]; KRR1 (IntAct) [PMID 16429126]; MCM5 (IntAct) [PMID 16429126].
IMD3 interacts with MED7 (IntAct) [PMID 16429126]; MRP1 (IntAct) [PMID 16429126]; MRPL10 (IntAct) [PMID 16429126]; MRPL16 (IntAct) [PMID 16429126]; MRPL9 (IntAct) [PMID 16429126]; MRPS28 (IntAct) [PMID 16429126]; NAB2 (BioGRID) [PMID 19840948]; NHP2 (IntAct) [PMID 16429126]; NOP14 (IntAct) [PMID 16429126]; NOP56 (IntAct/BioGRID) [PMID 16554755]; NRD1 (IntAct/BioGRID) [PMID 16429126, 22028667]; NRP1 (IntAct) [PMID 16429126]; OLA1 (IntAct) [PMID 16429126]; PAB1 (IntAct/BioGRID) [PMID 16429126]; PCF11 (IntAct/BioGRID) [PMID 16429126]; PIN4 (IntAct) [PMID 16429126]; POP7 (IntAct) [PMID 16429126]; PRP19 (BioGRID) [PMID 11804584]; PUS7 (IntAct/BioGRID) [PMID 16429126]; PWP1 (IntAct) [PMID 16429126]; PWP2 (IntAct) [PMID 16429126]; RCL1 (IntAct) [PMID 16429126]; RFC1 (IntAct/BioGRID) [PMID 16429126]; RFC2 (IntAct/BioGRID) [PMID 16429126]; RFC3 (IntAct) [PMID 16429126].
IMD3 interacts with RFC4 (IntAct) [PMID 16429126]; RFC5 (IntAct) [PMID 16429126]; RPL13A (IntAct) [PMID 16429126]; RPL30 (IntAct) [PMID 16429126]; RPL5 (IntAct/BioGRID) [PMID 16429126]; RPL7A (IntAct/BioGRID) [PMID 16429126]; RPN1 (BioGRID) [PMID 18757749]; RPN2 (IntAct) [PMID 16429126]; RPS13 (IntAct) [PMID 16429126]; RPS17A (IntAct) [PMID 16429126]; RPS17B (IntAct) [PMID 16429126]; RPS20 (IntAct) [PMID 16429126]; RPS3 (IntAct) [PMID 16429126]; RRP8 (IntAct) [PMID 16429126]; SDC1 (IntAct/BioGRID) [PMID 10688190]; SEN1 (IntAct) [PMID 16429126]; SNX4 (IntAct) [PMID 16429126]; SSA1 (IntAct) [PMID 19536198]; SSA2 (IntAct) [PMID 19536198]; TAF1 (IntAct) [PMID 16429126]; TAF10 (IntAct/BioGRID) [PMID 10688190]; TAF12 (IntAct) [PMID 16429126]; TAF13 (IntAct) [PMID 16429126]; TAF5 (IntAct) [PMID 16429126]; TIF1 (IntAct) [PMID 16429126].
IMD3 interacts with TOM1 (BioGRID) [PMID 27552055]; TOP1 (IntAct) [PMID 16429126]; TOP2 (IntAct) [PMID 16429126]; USB1 (IntAct) [PMID 16429126]; USO1 (IntAct) [PMID 16429126]; UTP23 (IntAct) [PMID 16429126]; XRN1 (IntAct/BioGRID) [PMID 16429126].